MP:0009866 abnormal aorta wall morphology
Mus musculus, Enrichr library MGI Mammalian Phenotype 2017

Set type: genes associated with a phenotype

Genes (12):
- Col3a1 (collagen, type III, alpha 1)
- Efemp2 (epidermal growth factor-containing fibulin-like extracellular matrix protein 2)
- Eln (elastin)
- Emilin1 (elastin microfibril interfacer 1)
- Fbn1 (fibrillin 1)
- Klf5 (Kruppel-like transcription factor 5)
- Lox (lysyl oxidase)
- Plod1 (procollagen-lysine, 2-oxoglutarate 5-dioxygenase 1)
- Ptgis (prostaglandin I2 (prostacyclin) synthase)
- Slc2a10 (solute carrier family 2 (facilitated glucose transporter), member 10)
- Tgfb2 (transforming growth factor, beta 2)
- Timp3 (tissue inhibitor of metalloproteinase 3)
